Organism: Gallus gallus
Source: Gene Ontology annotations
Aspect: biological process
Evidence codes: IEA electronic annotation

Genes annotated directly (1):
- AQP1 (aquaporin 1): involved in, IEA

GO term: metanephric proximal straight tubule development
The process whose specific outcome is the progression of the metanephric proximal straight tubule over time, from its formation to the mature structure. The metanephric proximal straight tubule is the part of the metanephric descending limb that extends from the metanephric proximal convoluted tubule to the metanephric descending thin tubule.
Identifier: GO:0072230
Synonyms: metanephric S3 development
Parent terms: is a proximal straight tubule development; is a metanephric nephron tubule development; part of metanephric proximal tubule development
